Organism: Homo sapiens
Source: Harmonizome dataset DISEASES Text-mining Gene-Disease Association Evidence Scores
Set type: disease
Association: gene-disease associations from automated text-mining of biomedical literature
Measurement: association by text-mining

Genes (45):
- HESX1 (HESX homeobox 1)
- SPCS2 (signal peptidase complex subunit 2)
- SPCS3 (signal peptidase complex subunit 3)
- LHX4 (LIM homeobox 4)
- LHX3 (LIM homeobox 3)
- POU1F1 (POU class 1 homeobox 1)
- GHRHR (growth hormone releasing hormone receptor)
- PROP1 (PROP paired-like homeobox 1)
- SOX3 (SRY-box transcription factor 3)
- RNPC3 (RNA binding region (RNP1, RRM) containing 3)
- OTX2 (orthodenticle homeobox 2)
- GHRH (growth hormone releasing hormone)
- ARPC5L (actin related protein 2/3 complex subunit 5 like)
- PITX1 (paired like homeodomain 1)
- SOX2 (SRY-box transcription factor 2)
- TSHB (thyroid stimulating hormone subunit beta)
- PITX2 (paired like homeodomain 2)
- LIM2 (lens intrinsic membrane protein 2)
- MNX1 (motor neuron and pancreas homeobox 1)
- IGF1 (insulin like growth factor 1)
- BMP4 (bone morphogenetic protein 4)
- PRL (prolactin)
- SALL1 (spalt like transcription factor 1)
- FOXD3 (forkhead box D3)
- POMC (proopiomelanocortin)
- MAP9 (microtubule associated protein 9)
- HES5 (hes family bHLH transcription factor 5)
- SIX3 (SIX homeobox 3)
- IGFBP3 (insulin like growth factor binding protein 3)
- EP300 (EP300 lysine acetyltransferase)
- SALL4 (spalt like transcription factor 4)
- NR5A1 (nuclear receptor subfamily 5 group A member 1)
- ISL1 (ISL LIM homeobox 1)
- SHH (sonic hedgehog signaling molecule)
- SLC17A5 (solute carrier family 17 member 5)
- PTPRS (protein tyrosine phosphatase receptor type S)
- PAX7 (paired box 7)
- NOTCH2 (notch receptor 2)
- NOTCH2NLA (notch 2 N-terminal like A)
- RTN1 (reticulon 1)
- NEUROD1 (neuronal differentiation 1)
- MMP12 (matrix metallopeptidase 12)
- IRF6 (interferon regulatory factor 6)
- TRH (thyrotropin releasing hormone)
- BMP2 (bone morphogenetic protein 2)

Set: pituitary hypoplasia
